# 15140256-Table2

Organism: Homo sapiens
Source: Harmonizome dataset GeneSigDB Published Gene Signatures
Set type: PubMedID
Association: gene-PubMedID associations by PubMedID of publication reporting gene signature
Measurement: association by data aggregation

Genes (28):
PCNA, IGFBP7, PTPRG, GSTM4, CYP1B1, MAP4K2, GSTT2, FDX1, HLA-DMB, ITGB8, MTHFD2, ATF4, ITGAL, GCLC, MUC5B, AREG, EGR1, CA2, MAP3K10, ITGB4, DDX1, JCHAIN, POLR1C, STAT4, FGFR1,
DUSP2, CDKN2A, MSH3

Study: PMID:15140256
Link: http://genesigdb.org/genesigdb/signaturedetail.jsp?signatureId=15140256-Table2
